GO term: interleukin-6-mediated signaling pathway
Species: Gallus gallus
Database: Gene Ontology annotations
Description: The series of molecular signals initiated by interleukin-6 binding to a receptor on the surface of a target cell, and ending with the regulation of a downstream cellular process, e.g. transcription.
Identifier: GO:0070102
Synonyms: interleukin-6-mediated signalling pathway
Parent terms: is a cytokine-mediated signaling pathway; part of cellular response to interleukin-6
Aspect: biological process
Evidence codes: IBA biological aspect of ancestor; IEA electronic annotation; ISS sequence or structural similarity

Genes annotated directly (3):
- IL6 (interleukin 6): involved in, ISS; IBA
- IL6R (interleukin 6 receptor): involved in, IBA; IEA
- STAT3 (signal transducer and activator of transcription 3): involved in, IEA; ISS

Genes annotated directly: involved in, IEA (8):
CEBPA, CTR9, FER, IL31RA, IL6ST, JAK1, SRC, YAP1
